Organism: Mus musculus
Source: RegNetwork

Targets (911):
4921517D22Rik, 4933409K07Rik, 6030458C11Rik, 6430548M08Rik, A930004D18Rik, Abca1, Abcg4, Abhd3, Abhd5, Abl2, Abraxas2, Acer2, Acsl4, Actl6a, Acvr1, Acvr1c, Adam9, Adamts8, Adgrl2, Adipor2, AF529169, Aff4, Afg1l, Afg3l2, Ago1,
Ahnak, AK129341, Akt3, Aktip, Alg5, Amot, Ampd3, Ank2, Ankfy1, Ankib1, Ankrd12, Ankrd13b, Ankrd22, Ankrd29, Ankrd50, Ano6, Apcdd1, App, Aptx, Aqp9, Arhgap1, Arhgap12, Arhgap21, Arhgap24, Arhgap35,
Arhgap6, Arhgef11, Arhgef3, Arid4a, Arid4b, Arih1, Armc8, Arx, Asb3, Asf1a, Asxl2, Atg16l1, Atg2a, Atl3, Atp11c, Atp13a5, Atp1b4, Atp2b2, Atp2c1, Atp6v1h, Atrip, Atrn, Atxn1l, Azin1, B230219D22Rik,
B3gnt2, Bahd1, Bbc3, BC030336, Bcl11a, Bcl2l11, Bcl2l2, Bicd2, Birc6, Blcap, Bloc1s5, Bmp3, Bmpr2, Boc, Bola3, Brms1l, Brwd1, Btbd10, Btbd7, Btf3l4, Btg3, C130073F10Rik, C1galt1c1, C330018D20Rik, Ca10,
Cables1, Cacna2d1, Cacul1, Cadm2, Cald1, Camk1d, Camk2n1, Camk2n2, Caml, Caprin2, Casd1, Ccdc185, Ccdc88a, Ccl4, Ccnj, Ccnl1, Ccnyl1, Ccser2, Cdc37l1, Cdk14, Cdk2, Cdkn1a, Cds1, Celf2, Celsr2,
Cenpo, Cep120, Cep57, Cep70, Cep83, Cep97, Cfap97, Cfl2, Cgn, Chd9, Chic1, Chmp4c, Cic, Clec2m, Clip4, Clock, Cmpk1, Cmpk2, Cnga2, Cnot12, Cnot4, Cnot7, Cntn3, Col4a3, Coq9,
Cpe, Cpeb1, Cpeb2, Cpxcr1, Crct1, Creb1, Crebzf, Crem, Cry2, Csf1, Csgalnact1, Csmd3, Csnk1g1, Csrnp3, Cstf2t, Ctdspl2, Cxadr, Cxcl12, Cxcl17, Cxxc4, Cyb5r1, Cyhr1, Cyp20a1, Cyp46a1, D630045J12Rik,
Dab2, Dazap2, Dcaf8, Dcbld2, Dcp2, Dctn4, Dctn6, Dcun1d5, Ddhd1, Ddhd2, Ddx3x, Ddx4, Ddx5, Dennd10, Dip2a, Dmac1, Dmrta2, Dnajb9, Dnajc2, Dnm1l, Dnm2, Dock4, Dok4, Dpyd, Dpysl2,
Dpysl5, Dtna, Dtx3l, Dusp8, Dyrk1a, E2f1, E2f2, E2f7, Ednrb, Eea1, Eef1b2, Eeig1, Eepd1, Efnb1, Eif4a2, Eif4e, Eif4e2, Eif4g2, Eif4g3, Eif5, Eif5a2, Eif5b, Elavl2, Elavl4, Elf2,
Elf4, Elk3, Elmo1, Emsy, Emx2, Enpp5, Epc1, Epc2, Epha4, Epha7, Ephb4, Erbin, Ereg, Ero1b, Etf1, Etnk1, Exoc1, Eya4, Ezh1, Fam120c, Fam13c, Fastk, Fbxl3, Fbxl5, Fbxo10,
Fbxo11, Fbxo28, Fbxo39, Fbxo41, Fbxo45, Fbxw11, Fbxw2, Fcho2, Fermt2, Fgf10, Fgf9, Fhod3, Ficd, Filip1l, Fjx1, Fkbp1b, Fmn1, Fmr1, Fnbp1l, Fndc3b, Foxa1, Foxb1, Foxf2, Foxj3, Frmd6,
Frmpd4, Frs2, Fstl5, Fubp1, Fyco1, Fyn, Gab1, Gabarap, Gabbr2, Gabpb1, Gabpb2, Gabrg2, Gad2, Galnt1, Galnt12, Gbf1, Gca, Gda, Gdap1, Gga1, Gid4, Gigyf1, Glrx3, Gm7334, Gns,
Golga1, Gopc, Gosr1, Gpatch8, Gpc5, Gpr137c, Gpr158, Gpr63, Gramd1a, Grb10, Grcc10, Grina, Gripap1, Grm5, Grm7, Gsn, Gtpbp2, Habp4, Harbi1, Has2, Haus6, Hbp1, Hey2, Hif1a, Hif1an,
Higd1a, Hivep2, Hlf, Hlx, Hmga2, Hmgb3, Hnrnpf, Hnrnpll, Hnrnpul2, Hook3, Hoxa3, Hoxd8, Hs3st5, Hspb6, Hycc1, Hycc2, Ier3ip1, Igf1, Igf2bp3, Igsf9, Ikzf2, Il22, Il25, Il6ra, Il6st,
Il7, Ina, Ino80c, Ino80d, Insc, Ipo9, Iqsec2, Irak1bp1, Irf2bp2, Irs1, Isoc1, Itch, Itfg1, Itgb4, Itgb8, Itpr1, Itprid2, Itpripl2, Itsn1, Itsn2, Jak1, Jakmip1, Kat5, Kbtbd2, Kcna1,
Kcnd2, Kcnd3, Kcnj10, Kcnn2, Kcnq2, Kdm2a, Kdm4d, Kdm6a, Kdm6b, Khdc4, Kif13a, Kif23, Kif5a, Klf10, Klf11, Klf6, Klf9, Klhl20, Klhl28, Klhl42, Klhl8, Kmt2a, Kmt2b, Kmt5b, Kpna3,
Krit1, Krt33a, Krt71, Lamc1, Lamp2, Lancl1, Laptm4a, Larp4, Larp4b, Lclat1, Lcorl, Ldaf1, Lgr5, Lhx6, Lhx8, Lhx9, Limk1, Lmx1a, Lpgat1, Lrch1, Lrig1, Lrp4, Lrrc4c, Lrrc8d, Lrrd1,
Lypd6, Lypd6b, M6pr, Mab21l1, Magea10, Mageb18, Maml1, Map1b, Map2, Map3k1, Map3k12, Map3k2, Map3k5, Map3k8, Map3k9, Map4, Mapk4, Mapk6, Mapre1, Mapre3, Mark2, Mastl, Mbnl1, Mbnl2, Mcm7,
Mctp1, Mecp2, Med12l, Med14, Memo1, Men1, Mex3d, Mfap3l, Mga, Mier1, Mier3, Miga2, Mindy2, Mip, Mmp14, Mmp15, Mob1b, Mob3b, Mon2, Morf4l1, Mrpl30, Mtf1, Mtln, Mtmr4, Mtus1,
Mup1, Mup11, Mup2, Mup20, Mup3, Mup4, Mup5, Mxi1, Myb, Myh14, Mylk, Mynn, Myocd, Myrf, Mysm1, Myt1, Mzb1, Naa30, Naa50, Nabp1, Nagk, Nalf1, Nanos1, Nbea, Nbl1,
Nckap5, Ndel1, Ndufv2, Nedd4l, Nek9, Neto2, Neurod2, Neurod6, Neurog1, Neurog2, Nf1, Nfat5, Nfia, Nfic, Nhlh1, Nhlh2, Nkain3, Nkiras1, Nol4, Nol7, Nova1, Npat, Npy2r, Nr1d1, Nr2f2,
Nrarp, Nrbf2, Nrbp1, Nrdc, Nrp2, Nudt7, Nup35, Nxph2, Ocrl, Odz2, Oga, Olfm1, Osbpl6, Otud4, Pafah1b1, Pak6, Papola, Pard6b, Pate14, Pbx3, Pcdh20, Pcdha10, Pcdha11, Pcdha12, Pcdha9,
Pcdhac1, Pcdhac2, Pde5a, Pde6d, Pdgfra, Pdik1l, Per1, Pfn2, Phf6, Phip, Phtf1, Phtf2, Phyhip, Pi4kb, Piga, Pigk, Pik3cb, Pip4k2c, Pip4p1, Pip4p2, Pitpna, Pkd2, Pkia, Pknox1, Pkp4,
Plaa, Plcb1, Pld2, Plekha3, Plekhm3, Plekho2, Plin2, Polq, Ppig, Ppp1r10, Ppp1r1b, Ppp1r21, Ppp1r3b, Ppp1r9a, Ppp2r1b, Ppp6r2, Ppp6r3, Ppwd1, Pramel4, Pramel5, Prdm16, Prdm4, Prdm6, Prdm8, Prex1,
Prkaa1, Prkcb, Prkch, Prr14l, Prr15, Prr16, Prrx1, Psd, Psma1, Ptcd1, Pten, Ptgfrn, Pthlh, Ptpn21, Ptpn9, Ptprd, Ptprj, Ptprk, Ptpro, Pum1, Pwwp2a, Pxdn, Pxk, Qki, R3hdm1,
Rab11a, Rab11fip1, Rab12, Rab24, Rab5b, Rab8b, Rabep1, Ranbp9, Rap2c, Rapgef4, Rapgef6, Rasd1, Rasgef1a, Rasl11b, Rassf2, Rb1, Rbbp6, Rbm33, Rbm39, Rc3h2, Reps2, Rexo2, Rexo5, Rfx3, Rgs7bp,
Rhod, Rictor, Rimkla, Rlf, Rlim, Rnf11, Rnf2, Rnf216, Rnf38, Rnf6, Rock1, Rock2, Ropn1, Rorb, Rpa2, Rpgr, Rps26, Rragd, Rsrp1, Rtn1, Rtn2, Rtn3, Rubcn, Runx1, Rybp,
Ryr3, Sall1, Sall3, Samtor, Sar1b, Sash1, Scai, Scamp2, Scara5, Scml2, Scn1a, Scn8a, Sec31a, Sel1l3, Selenoi, Selp, Sema3c, Sema4b, Sema4g, Sema5a, Sema7a, Sephs1, Serp1, Serpina7, Serpinc1,
Sertad2, Setd5, Setx, Sfmbt1, Sgms1, Sh3bp5, Sh3pxd2a, Shb, Shoc2, Sinhcaf, Ski, Skida1, Skil, Slain1, Slain2, Slc15a5, Slc17a7, Slc1a2, Slc24a2, Slc25a36, Slc29a2, Slc30a1, Slc30a3, Slc33a1, Slc35f3,
Slc40a1, Slc41a1, Slc4a7, Slc6a5, Slf2, Smad5, Smad6, Smad7, Smoc1, Smoc2, Smpx, Snip1, Snrk, Sntb2, Snx14, Snx16, Snx5, Socs6, Socs7, Sorbs2, Sorl1, Sos1, Sox21, Sp100, Sp3,
Sp4, Sp8, Spats2l, Speer4a1, Spopl, Spp1, Spry4, Spty2d1, Srgap2, Srgap3, Srgn, Srpk2, Srr, Srsf11, Srsf2, Srsf7, Ssb, St3gal6, St8sia2, St8sia3, Stam2, Stat3, Stc1, Steep1, Stk17b,
Stk38, Stk38l, Stx6, Stxbp4, Stxbp5, Stxbp6, Sumf1, Suv39h1, Svep1, Syap1, Sybu, Syt1, Taf5l, Tafa1, Tanc2, Taok1, Tapt1, Tbc1d12, Tbc1d15, Tbc1d4, Tbc1d9, Tbcel, Tbx20, Tbx3, Tcf4,
Tcn2, Tdrd7, Tead1, Terf2, Tes, Tesk1, Tesk2, Tfap4, Tfcp2l1, Tfe3, Tgfbr2, Tiam2, Timp2, Tinag, Tmcc1, Tmcc3, Tmco5b, Tmem127, Tmem134, Tmem168, Tmem50b, Tmem64, Tmod1, Tnfrsf21, Tnfsf11,
Tnrc6a, Tnrc6b, Tob2, Tom1l2, Topors, Tor1aip2, Tox3, Trak2, Trappc10, Trappc3, Trim21, Trim3, Trim37, Trip10, Trp63, Tsg101, Tsnax, Tspan6, Tspan9, Tspyl2, Tubgcp5, Tvp23a, Uba2, Ubap1, Ubc,
Ube2e3, Ube2q2, Ube3a, Ube3c, Ubqln2, Ubr5, Uchl5, Unc5a, Usf1, Usp3, Usp32, Uts2b, Vash2, Vldlr, Vps37b, Vwc2, Wasf1, Wdr1, Wdr37, Wdr95, Wrn, Wtip, Wwtr1, Xk, Xlr,
Xrcc4, Xrn1, Yes1, Ythdf2, Zbtb11os1, Zbtb18, Zbtb37, Zbtb4, Zbtb40, Zbtb41, Zbtb7a, Zdhhc1, Zdhhc9, Zfand6, Zfc3h1, Zfhx3, Zfhx4, Zfp143, Zfp148, Zfp236, Zfp280c, Zfp365, Zfp367, Zfp385a, Zfp512b,
Zfp619, Zfp652, Zfp655, Zfp661, Zfp704, Zfp91, Zfpm2, Zfyve26, Zfyve9, Zmym4, Znfx1

Regulator: mmu-miR-291b-3p
